Set: Variola virus hypothetical protein (gene: C20L)
Species: Homo sapiens
Database: Enrichr library Virus-Host PPI P-HIPSTer 2020
Set type: human proteins that interact, or are predicted to interact, with a virus or viral protein
Resource: http://phipster.org/

Genes (18):
- AHCY (adenosylhomocysteinase)
- GRB2 (growth factor receptor bound protein 2)
- ITGA4 (integrin subunit alpha 4)
- STAT3 (signal transducer and activator of transcription 3)
- BRCA1 (BRCA1 DNA repair associated)
- VARS1 (valyl-tRNA synthetase 1)
- SRC (SRC proto-oncogene, non-receptor tyrosine kinase)
- YWHAZ (tyrosine 3-monooxygenase/tryptophan 5-monooxygenase activation protein zeta)
- ATM (ATM serine/threonine kinase)
- STAT1 (signal transducer and activator of transcription 1)
- YWHAG (tyrosine 3-monooxygenase/tryptophan 5-monooxygenase activation protein gamma)
- GAPDH (glyceraldehyde-3-phosphate dehydrogenase)
- SFN (stratifin)
- YWHAB (tyrosine 3-monooxygenase/tryptophan 5-monooxygenase activation protein beta)
- YWHAE (tyrosine 3-monooxygenase/tryptophan 5-monooxygenase activation protein epsilon)
- YWHAQ (tyrosine 3-monooxygenase/tryptophan 5-monooxygenase activation protein theta)
- PAICS (phosphoribosylaminoimidazole carboxylase and phosphoribosylaminoimidazolesuccinocarboxamide synthase)
- YWHAH (tyrosine 3-monooxygenase/tryptophan 5-monooxygenase activation protein eta)
